Dysosteosclerosis ORPHA:1782
Homo sapiens, Enrichr library Orphanet Augmented 2021

Set type: genes associated with a disease
Resource: http://www.orphadata.org/

Genes (103):
ADAM8, ADGRE5, AGPAT2, ANO9, ANXA11, ARAP1, ARHGAP27, ARHGAP45, ARHGEF1, ARPC1B, BCL3, CAPG, CD68, CIB1, CSK, CTSD, CYBA, DENND1C, DTX2, EDEM2, EFHD2, ELF4, ELOVL1, ETHE1, FUCA1,
GMIP, GPR108, GRN, GSDMD, GUSB, IFI30, IFI35, IKBKE, IL15RA, IL4I1, IL4R, IRF5, KCNN4, LGALS9, MAN2B1, MAP2K3, MAP3K11, MGAT1, MYD88, NAGA, NBEAL2, NFKB2, ORAI1, PARP12, PFN1,
POLD4, PRKCD, PRMT2IP, PRR13, PRSS36, PSMB10, PTPN6, PYCARD, RAB20, RELB, RGS19, RHBDF2, RHOG, RNPEP, RNPEPL1, RPS6KA1, S100A11, SCAMP2, SH3BP1, SHKBP1, SIGIRR, SIPA1, SIRT7, SLC29A3, SLC67A1,
SLC8B1, SMPD2, SQOR, STAT6, STX4, STXBP2, SYNGR2, TCIRG1, TICAM1, TMCO4, TMEM102, TNFRSF11A, TNFSF13, TNIP1, TNIP2, TOR4A, TRADD, TRIM14, TRIM21, TTC7A, TXNDC11, TYMP, UNC93B1, VAMP8, VASP,
ZC3H12A, ZDHHC12, ZNF296
